Noonan syndrome with multiple lentigines 1
Rattus norvegicus, Alliance of Genome Resources disease annotations

A Noonan syndrome with multiple lentigines that has material basis in heterozygous mutation in the PTPN11 gene on chromosome 12q24.

Identifier: DOID:0080548
Synonyms: LEOPARD syndrome 1; LPRD1
Parent terms: is a Noonan syndrome with multiple lentigines
Evidence codes: IEA electronic annotation

Associated genes (1):
- Ptpn11 (protein tyrosine phosphatase, non-receptor type 11): implicated via orthology, IEA based on PTPN11 (Hsa)
